Organism: Homo sapiens
Source: Rat Genome Database disease ontology annotations
Evidence codes: IAGP association of genotype and phenotype

Genes annotated directly (1):
- NPR3 (natriuretic peptide receptor 3): IAGP from ClinVar; IAGP from OMIM; IAGP from ClinVar PMID:25741868; 1 more

Disease: BOUDIN-MORTIER SYNDROME
This is a disease characterized by tall stature, arachnodactyly, disproportionately elongated great toes, and multiple extra epiphyses.
Identifier: DOID:9002060
Synonyms: BOMOS; NPR3-RELATED CONDITION; TALL STATURE AND LONG DIGITS WITH EXTRA EPIPHYSES
Parent terms: is a bone development disease; is a Arachnodactyly
